CCL13
Homo sapiens, DGIdb

Targets (5):
- CCR5 (C-C motif chemokine receptor 5): agonist; GuideToPharmacology
- CCR2 (C-C motif chemokine receptor 2): agonist; GuideToPharmacology
- CXCR3 (C-X-C motif chemokine receptor 3): agonist; GuideToPharmacology
- CCR3 (C-C motif chemokine receptor 3): agonist; GuideToPharmacology
- CCR1 (C-C motif chemokine receptor 1): agonist; GuideToPharmacology
